# miR-330-3p (seed CAAAGCA)

Organism: Homo sapiens
Source: TargetScanHuman 8.0
Method: default predictions from seed matches in 3' UTRs; a lower score predicts stronger repression

Members: hsa-miR-330-3p GCAAAGCACACGGCCUGCAGAGA

Cumulative weighted context++ score -0.4 or lower (12):
AL590452.1, C1QBP, C3orf62, CFAP54, GNRHR, PTGFR, RCAN1, RND3, RP11-661C8.3, RP6-24A23.6, SEPTIN12, SOSTDC1

Score from -0.4 to -0.2 (84):
- ABHD17C (abhydrolase domain containing 17C, depalmitoylase)
- ADAM12 (ADAM metallopeptidase domain 12)
- ADH1B (alcohol dehydrogenase 1B (class I), beta polypeptide)
- AF131215.5
- AGTR2 (angiotensin II receptor type 2)
- AL627171.2
- ANGEL2 (angel homolog 2)
- ARMCX6 (armadillo repeat containing X-linked 6)
- ASPRV1 (aspartic peptidase retroviral like 1)
- ATL2 (atlastin GTPase 2)
- AZIN1 (antizyme inhibitor 1)
- BMI1 (BMI1 proto-oncogene, polycomb ring finger)
- C1orf115 (chromosome 1 open reading frame 115)
- C1orf52 (chromosome 1 open reading frame 52)
- C5orf15 (chromosome 5 open reading frame 15)
- CCN2 (cellular communication network factor 2)
- CCND3 (cyclin D3)
- CLDN18 (claudin 18)
- CMPK1 (cytidine/uridine monophosphate kinase 1)
- CNPY1 (canopy FGF signaling regulator 1)
- COA1 (cytochrome c oxidase assembly factor 1)
- COMMD3-BMI1 (COMMD3-BMI1 readthrough)
- CRISPLD1 (cysteine rich secretory protein LCCL domain containing 1)
- DCP2 (decapping mRNA 2)
- DCUN1D1 (defective in cullin neddylation 1 domain containing 1)
- DLX1 (distal-less homeobox 1)
- DLX6 (distal-less homeobox 6)
- FAM107B (family with sequence similarity 107 member B)
- FAM185A (family with sequence similarity 185 member A)
- FOXP2 (forkhead box P2)
- GPR37 (G protein-coupled receptor 37)
- GRIN2B (glutamate ionotropic receptor NMDA type subunit 2B)
- HNRNPU (heterogeneous nuclear ribonucleoprotein U)
- HSPH1 (heat shock protein family H (Hsp110) member 1)
- ID2 (inhibitor of DNA binding 2)
- INSIG2 (insulin induced gene 2)
- ITM2C (integral membrane protein 2C)
- KIAA1671 (KIAA1671)
- KLF10 (KLF transcription factor 10)
- KPNA1 (karyopherin subunit alpha 1)
- LSM5 (LSM5 homolog, U6 small nuclear RNA and mRNA degradation associated)
- MAT2A (methionine adenosyltransferase 2A)
- NAPA (NSF attachment protein alpha)
- NFATC3 (nuclear factor of activated T cells 3)
- PJVK (pejvakin)
- PRDM8 (PR/SET domain 8)
- PRKAB2 (protein kinase AMP-activated non-catalytic subunit beta 2)
- PRTFDC1 (phosphoribosyl transferase domain containing 1)
- PRXL2C (peroxiredoxin like 2C)
- QNG1 (Q-nucleotide N-glycosylase 1)
- RAI2 (retinoic acid induced 2)
- RAP2B (RAP2B, member of RAS oncogene family)
- RBX1 (ring-box 1)
- REN (renin)
- RNF126 (ring finger protein 126)
- RNF148 (ring finger protein 148)
- RP11-676J12.7
- RPA4 (replication protein A4)
- RRM1 (ribonucleotide reductase catalytic subunit M1)
- RSPO2 (R-spondin 2)
- RUVBL1 (RuvB like AAA ATPase 1)
- S100B (S100 calcium binding protein B)
- SEPTIN10 (septin 10)
- SERTAD2 (SERTA domain containing 2)
- SLC66A2 (solute carrier family 66 member 2)
- SNAP23 (synaptosome associated protein 23)
- SS18L2 (SS18 like 2)
- STAU1 (staufen double-stranded RNA binding protein 1)
- SUMF1 (sulfatase modifying factor 1)
- TAC3 (tachykinin precursor 3)
- TLCD4 (TLC domain containing 4)
- TMEM203 (transmembrane protein 203)
- TTC33 (tetratricopeptide repeat domain 33)
- TTL (tubulin tyrosine ligase)
- TUBD1 (tubulin delta 1)
- TXNDC17 (thioredoxin domain containing 17)
- UBL3 (ubiquitin like 3)
- UBN2 (ubinuclein 2)
- URB1-DT (URB1 divergent transcript)
- VAPB (VAMP associated protein B and C)
- VASH2 (vasohibin 2)
- YPEL2 (yippee like 2)
- ZNF367 (zinc finger protein 367)
- ZNF423 (zinc finger protein 423)

Score weaker than -0.2, or not scored (934):
AARD, ABCA1, ABCA2, ABHD15, ABHD17B, ABHD2, ABHD4, ACAP2, ACBD5, ACSL6, ACTN4, ADAM19, ADAMTS2, ADAMTS5, ADAT2, ADCY9, ADCYAP1R1, ADD2, ADD3, ADGRL2, ADK, ADRA2A, ADRA2B, AFF1, AFF4,
AGAP2, AGFG2, AGO1, AHSA2P, AIPL1, AL021546.6, ALAD, ALAS2, ALDH2, ALDH6A1, ALG14, ALG6, AMER1, AMOT, ANKRD13B, ANKRD33B, ANKRD40, ANO6, ANTXR2, AP2M1, AP3M2, AP5M1, APBB2, APC, APCDD1,
APH1B, APPL1, ARHGAP20, ARHGAP31, ARHGEF10, ARHGEF5, ARID5B, ARK2C, ARL3, ARL5A, ARL5B, ASB7, ASPHD2, ASPNAT, ASXL3, ATL3, ATOH1, ATP11A, ATP2B1, ATP2B2, ATP2B4, ATP8A2, ATXN1L, ATXN7, B3GALNT2,
B3GAT2, BACH1, BCL11B, BCL2L13, BCL2L2-PABPN1, BCLAF1, BCO1, BFAR, BFSP2, BICRAL, BLTP3B, BMPR1A, BMPR2, BROX, BSN, BTBD9, BTG1, BTRC, C1orf21, C6orf62, CA12, CADM3, CALCOCO2, CALM1, CALML4,
CAMK4, CAPRIN1, CAPZA1, CAPZB, CARM1, CARNS1, CBFA2T2, CBX5, CBX6, CC2D1B, CCDC112, CCDC50, CCDC6, CCDC71L, CCNYL1, CCZ1B, CD244, CD47, CDC34, CDC37, CDC42BPA, CDC73, CDH2, CDH6, CDIP1,
CDK1, CDS2, CDYL2, CELF1, CELF3, CEP15, CEP170, CFAP298, CFAP77, CGGBP1, CHAD, CHP1, CHRM3, CHST3, CHST7, CHURC1-FNTB, CKS1B, CLCN5, CLDN1, CLSPN, CMC1, CNBP, CNKSR3, CNOT6, CNPPD1,
COL19A1, COL6A5, COX7B, CPSF7, CRBN, CREB1, CREBBP, CREBL2, CREBZF, CRISPLD2, CRK, CRP, CSNK1A1, CSNK1G3, CTBS, CTC-432M15.3, CTDSPL2, CTIF, CTNNB1, CUL3, CXADR, CYB5R4, CYRIA, CYTH3, DAG1,
DAND5, DCAF7, DCTN2, DCUN1D5, DCX, DDI2, DDX19B, DEK, DELE1, DENND5B, DENND6A, DFFA, DGCR2, DHX40, DIAPH2, DIO2, DIP2B, DIRAS2, DKK3, DLST, DNAL1, DNMT3A, DOCK5, DPY19L2, DPYSL3,
DPYSL5, DRP2, DTL, DTWD1, DTX1, DTX4, DUSP19, DYNLL2, DYRK1A, DYRK3, E2F1, EBF1, EDEM1, EDEM3, EEF2K, EFEMP1, EFNA3, EFNB3, EFR3A, EFS, EGR4, EIF2B2, EIF3J, EIF4E, EIF4EBP2,
ELAVL2, ELK4, ELMO1, EMB, EMC7, ENAH, ENTPD1, EOMES, EPC1, EPOP, EPOR, EPS8, ERBB4, EREG, ERGIC2, ERI1, ESCO1, ESR1, ETFA, ETNK1, FADS6, FAM114A1, FAM117B, FAM133B, FAM167A,
FAM171B, FAM177A1, FAM204A, FAM78A, FBLN5, FBXL17, FBXO3, FBXO30, FBXO40, FBXW4, FCHSD2, FGFR1, FKBP6, FMN1, FNBP4, FNDC3A, FNDC3B, FNTB, FOXJ2, FOXO1, FRAS1, FRK, FRMPD2, FRMPD4, FRRS1L,
FUBP1, FYTTD1, FZD3, FZD5, G3BP1, GAB1, GAB3, GABPB2, GABRA1, GABRA3, GABRB1, GALNT7, GAPVD1, GARRE1, GATA6, GATAD2B, GATC, GBX2, GDF6, GFPT1, GIGYF2, GJA3, GJA9, GJC1, GLIS3,
GLS, GLUD2, GLYR1, GNA13, GNL1, GPALPP1, GPAM, GPC1, GPC5, GPCPD1, GPM6A, GPR135, GPR27, GPR75, GPRASP2, GPRASP3, GPRIN3, GRAMD4, GRID1, GRM5, GSE1, GSKIP, GTF2H1, GTF2H5, GTPBP4,
HAS2, HAUS3, HCFC2, HDAC5, HECW2, HELZ, HEYL, HIF1A, HIPK1, HIPK2, HIVEP2, HK2, HNRNPC, HNRNPK, HNRNPR, HOOK3, HOXA3, HOXC8, HOXD12, HPCAL4, HPGD, HPSE2, HRK, HS3ST3B1, HSDL1,
HSPA4L, ID4, IGBP1, IGF2BP1, IGLON5, IGSF3, IKZF3, IL13RA1, IL17RD, IL18BP, IL1RAPL1, IL6R, ING4, INHBA, IP6K1, IRS4, ITCH, ITPK1, JAKMIP2, JAM2, JCAD, JMY, JPH1, JPH3, KANK2,
KANK4, KANSL1, KAT2B, KCMF1, KCNC2, KCNH1, KCNIP2, KCNRG, KCTD16, KIAA1549, KIAA1614, KIF1B, KIF26B, KIF5C, KLHL23, KLHL32, KLHL7, KLK13, L1CAM, LAPTM5, LCOR, LDLRAD4, LETM1, LGI2, LHX4,
LHX6, LITAF, LMOD3, LNPEP, LNX2, LONRF3, LOXL4, LRATD1, LRIG2, LRP12, LRP6, LRP8, LRRC40, LSM14B, LTN1, LUZP1, LYN, MACROD2, MAF, MAGEE1, MAML1, MAN1A2, MAP2K1, MAP3K2, MAP3K9,
MAPK1, MAPK10, MAPK1IP1L, MAPRE2, MAPRE3, MARCHF7, MARCKS, MARK1, MAT2B, MATCAP2, MB, MBNL2, MBNL3, MCMBP, MCTS1, MECOM, MED12L, MED14, MED17, MEF2A, METAP2, METTL16, MGAM, MGAT5, MICU3,
MIEF1, MIER3, MIGA1, MINDY2, MLEC, MME, MMP2, MOB3C, MOCS3, MPZL3, MRFAP1, MRM2, MRPL27, MRPL42, MSL2, MTDH, MTMR3, MTMR9, MTSS2, MXD1, MYEOV, MYH10, MYO1C, MYOD1, MYPN,
MYRF, N4BP2, NAA30, NAA35, NAA38, NAALADL2, NABP1, NAPB, NBEAL1, NCEH1, NCKAP1, NCKIPSD, NCOA2, NDC1, NDNF, NECAB3, NECAP2, NEK7, NEMP2, NEURL1B, NFE2L1, NFIA, NHSL2, NIBAN1, NKAIN1,
NKAPD1, NKRF, NOL4L, NOP9, NOS1AP, NPAT, NPFFR1, NPR3, NPTXR, NRG3, NRIP1, NRP2, NRXN3, NSD1, NSG1, NSUN3, NT5DC3, NUDT4, NUDT5, NUFIP2, NUP58, NXF1, OCIAD1, OCLN, OGFRL1,
OMD, ONECUT2, OSTC, OSTN, OTC, OTUD4, PABPN1, PAFAH1B2, PALM2AKAP2, PAPOLG, PAPSS2, PARP11, PARVA, PAX2, PAX5, PCBD2, PCDH11Y, PCDHA1, PCDHA10, PCDHA11, PCDHA12, PCDHA13, PCDHA2, PCDHA3, PCDHA4,
PCDHA5, PCDHA6, PCDHA7, PCDHA8, PCDHA9, PCDHAC1, PCDHAC2, PCDHB15, PCGF3, PCLAF, PCMT1, PCYT1B, PDAP1, PDCD4, PDE1B, PDE3B, PDE5A, PDE7B, PDHB, PDP2, PELO, PFAS, PFKFB3, PGAM5, PGM3,
PGRMC1, PHACTR4, PHAX, PHC2, PHF20, PHF8, PHLPP2, PHOX2B, PIAS1, PIM3, PIMREG, PITHD1, PITPNC1, PLA2G12A, PLAG1, PLEKHA3, PLEKHG7, PLEKHM3, PLXNA2, PLXNA3, POFUT4, POGK, POU3F1, PPARGC1B, PPIC,
PPM1E, PPM1H, PPM1K, PPM1L, PPP1R1B, PPP1R9A, PPP2CA, PPWD1, PRDM16, PRDM6, PRICKLE1, PRKG1, PROX1, PRR3, PRRX1, PRUNE2, PSD3, PSD4, PSMD11, PSPH, PTGFRN, PTK2B, PTP4A1, PTPN11, PTPN20,
PTPN4, PTPRM, PUM2, PURA, RAB11A, RAB11FIP5, RAB2B, RAB3C, RAB3GAP2, RABGAP1L, RAD9A, RAF1, RALA, RANBP3, RAP1A, RAP2A, RAP2C, RAPGEF6, RASSF8, RAVER2, RBBP5, RBL1, RBM12, RBM28, RBM3,
RBM7, RBMS1, RC3H1, RCAN2, RCSD1, REEP1, RELT, RFLNB, RFWD3, RHOBTB3, RIC8B, RIMKLA, RIMS3, RLIM, RNASE6, RNF111, RNF180, RNF214, RNF217, ROCK1, RORB, RP11-111M22.2, RP11-315D16.2, RPP14, RPS6KA6,
RRM2B, RSF1, RUNX1, RUNX3, RXRA, S100PBP, S1PR1, S1PR3, SALL4, SAMTOR, SART3, SAXO2, SCG3, SCN1A, SCN3B, SCN5A, SCOC, SDR16C5, SEC62, SELE, SELENOI, SEMA3A, SENP2, SEPTIN11, SERBP1,
SERINC3, SERP1, SESN3, SESTD1, SET, SETD9, SF3B3, SFMBT2, SFRP1, SGIP1, SH3BGRL2, SH3GL2, SH3KBP1, SH3PXD2A, SHC2, SHC4, SHISA9, SHOX2, SIK2, SIK3, SIN3A, SIPA1L1, SIX1, SLC17A6, SLC1A4,
SLC22A17, SLC24A2, SLC25A12, SLC25A24, SLC25A45, SLC25A51, SLC28A3, SLC29A3, SLC30A4, SLC39A13, SLC4A10, SLC61A1, SLC7A14, SLIT2, SMAD7, SMAD9, SMARCA1, SMC1A, SMG7, SMNDC1, SMTNL2, SMURF2, SNIP1, SNPH, SNRPD3,
SNX1, SNX6, SNX8, SOD2, SORBS3, SORCS1, SORD, SORL1, SORT1, SOS2, SOX6, SP1, SP4, SPATA2, SPEM1, SPRED1, SPRY1, SPRY3, SPRYD7, SRD5A1, SREK1IP1, SRGAP2, SRPK2, SRSF1, SRSF10,
SRSF9, SSBP2, ST13, ST6GAL2, ST6GALNAC3, ST8SIA3, STIM2, STRN, STXBP5L, SUB1, SULF2, SUSD1, SWAP70, SYNJ2BP, SYT5, SYT7, SYTL4, TAP2, TARDBP, TBC1D19, TBC1D25, TBCEL, TBL1XR1, TBX5, TCEA3,
TCEANC2, TCERG1, TDG, TDRKH, TEAD1, TECPR2, TENM3, TENT5C, TERF2IP, TET3, TFAM, TFAP2B, TFEB, TGFBR3, TGM2, TIAL1, TIMMDC1, TIPARP, TM7SF3, TMED8, TMEM106A, TMEM108, TMEM167B, TMEM245, TMEM248,
TMEM268, TMEM33, TMEM64, TMEM65, TMEM68, TMEM86A, TMOD2, TMOD3, TMTC3, TNFAIP3, TNFAIP8, TNKS, TNKS2, TNRC6B, TNS1, TPBG, TPCN1, TPM3, TRA2B, TRAK2, TRAPPC8, TRHDE, TRIB2, TRIM24, TRIM3,
TRIM41, TRIM44, TRIP12, TRPS1, TSFM, TSHR, TSHZ3, TTC22, TTC9, TWNK, TXNL1, TYRP1, U2SURP, UBA6, UBE2G1, UBE2J1, UBE2K, UBL7, UBXN7, UNKL, UQCR10, USP1, USP13, USP15, USP2,
USP37, USP47, USP9X, UTP15, UTP25, VAPA, VKORC1, VPS13C, VPS54, VTI1A, WDFY2, WDFY3, WDFY4, WDR37, WLS, XIAP, XK, XPO4, XRCC5, XTBD1, YLPM1, YOD1, YTHDC1, ZBTB10, ZBTB14,
ZBTB16, ZBTB20, ZBTB34, ZBTB4, ZBTB44, ZC3H14, ZCCHC24, ZDHHC18, ZDHHC20, ZDHHC21, ZFP62, ZFP91, ZFX, ZFY, ZMAT3, ZMPSTE24, ZNF148, ZNF236, ZNF25, ZNF275, ZNF292, ZNF318, ZNF366, ZNF436-AS1, ZNF462,
ZNF597, ZNF629, ZNF687, ZNF70, ZNF706, ZNF800, ZNRF2, ZNRF3, ZZZ3
